Organism: Homo sapiens
Source: DSigDB
Evidence: approved drug, ChEMBL activity

Targets (10):
- ABCB1 (ATP binding cassette subfamily B member 1)
- ABCC1 (ATP binding cassette subfamily C member 1 (ABCC1 blood group))
- ABCC2 (ATP binding cassette subfamily C member 2)
- ABCC3 (ATP binding cassette subfamily C member 3)
- ABCG2 (ATP binding cassette subfamily G member 2 (JR blood group))
- CYP1A2 (cytochrome P450 family 1 subfamily A member 2)
- CYP2C19 (cytochrome P450 family 2 subfamily C member 19)
- CYP2C9 (cytochrome P450 family 2 subfamily C member 9)
- CYP2D6 (cytochrome P450 family 2 subfamily D member 6 (gene/pseudogene))
- CYP3A4 (cytochrome P450 family 3 subfamily A member 4)

Compound: nevirapine
